GO term: beta-tubulin binding
Species: Danio rerio
Database: Gene Ontology annotations
Description: Binding to the microtubule constituent protein beta-tubulin.
Identifier: GO:0048487
Synonyms: beta tubulin binding
Parent terms: is a tubulin binding
Aspect: molecular function
Evidence codes: IBA biological aspect of ancestor; IEA electronic annotation; ISS sequence or structural similarity

Genes annotated directly (4):
- dnai7 (dynein axonemal intermediate chain 7): enables, IBA
- ift74 (intraflagellar transport 74): enables, IEA
- spast (spastin): enables, ISS
- tbcd (tubulin folding cofactor D): enables, IEA
